Kinase: ATR (ATR checkpoint kinase)
Species: Homo sapiens
Database: PTMsigDB
Category: kinase substrate sites curated by PhosphoSitePlus

Substrates and sites (77):
- AKAP12 (A-kinase anchoring protein 12): S732
- APBB1 (amyloid beta precursor protein binding family B member 1): S228
- ATM (ATM serine/threonine kinase): S1981
- ATR (ATR checkpoint kinase): T1989
- ATRIP (ATR interacting protein): S68; S72
- BLM (BLM RecQ like helicase): T99; T122
- BORA (BORA aurora kinase A activator): T501
- BRCA1 (BRCA1 DNA repair associated): S1280; S1524; S1423; S1143; S1457
- CCAR2 (cell cycle and apoptosis regulator 2): T454
- CCDC82 (coiled-coil domain containing 82): S154
- CDKN2A (cyclin dependent kinase inhibitor 2A): S7; S152; S140; S8
- CEP164 (centrosomal protein 164): S186
- CHEK1 (checkpoint kinase 1): S317; S345; S296
- CHEK2 (checkpoint kinase 2): T68
- CHTF18 (chromosome transmission fidelity factor 18): S74
- CNOT2 (CCR4-NOT transcription complex subunit 2): S101
- CREB1 (cAMP responsive element binding protein 1): S107
- CUX1 (cut like homeobox 1): S1357
- DAXX (death domain associated protein): S424
- DBF4 (DBF4-CDC7 kinase regulatory subunit): S502; T449; S539
- DCK (deoxycytidine kinase): S74
- DCLRE1C (DNA cross-link repair 1C): S645; S516
- E2F1 (E2F transcription factor 1): S31
- EWSR1 (EWS RNA binding protein 1): T79
- FANCA (FA complementation group A): S1449
- FANCD2 (FA complementation group D2): S717; T691; T596; T608
- FANCI (FA complementation group I): S565; S559; S556
- FANCM (FA complementation group M): S1045
- FARSA (phenylalanyl-tRNA synthetase subunit alpha): S301
- GINS2 (GINS complex subunit 2): S182
- GPS1 (G protein pathway suppressor 1): S474
- HUWE1 (HECT, UBA and WWE domain containing E3 ubiquitin protein ligase 1): S2391
- IRS1 (insulin receptor substrate 1): S270
- KAT2B (lysine acetyltransferase 2B): S264
- KIFC1 (kinesin family member C1): S26
- KMT2A (lysine methyltransferase 2A): S516
- MARCKSL1 (MARCKS like 1): S71
- MCC (MCC regulator of Wnt signaling pathway): S120; S118
- MCM2 (minichromosome maintenance complex component 2): S108
- MCM3 (minichromosome maintenance complex component 3): S535
- MCPH1 (microcephalin 1): S322
- MDC1 (mediator of DNA damage checkpoint 1): S513
- MDM2 (MDM2 proto-oncogene): S407
- NBN (nibrin): S343; S615
- NPM1 (nucleophosmin 1): S125
- PARP1 (poly(ADP-ribose) polymerase 1): S179
- PELP1 (proline, glutamate and leucine rich protein 1): S1033
- PHF14 (PHD finger protein 14): S294
- POLH (DNA polymerase eta): S601
- PRKDC (protein kinase, DNA-activated, catalytic subunit): T2609; T2647; S2612
- RAD17 (RAD17 checkpoint clamp loader component): S646; S656
- RASSF1 (Ras association domain family member 1): S131
- RBBP8 (RB binding protein 8, endonuclease): T859
- RPA2 (replication protein A2): S72; S174; S33; T21; S52
- SARS1 (seryl-tRNA synthetase 1): S241; S101
- SIAH1 (siah E3 ubiquitin protein ligase 1): S19
- SIRT7 (sirtuin 7): S134; S136
- SMARCAL1 (SNF2 related chromatin remodeling annealing helicase 1): S652
- SMARCC2 (SWI/SNF related BAF chromatin remodeling complex subunit C2): S969
- SMC1A (structural maintenance of chromosomes 1A): S957; S966
- SP1 (Sp1 transcription factor): S101
- SRPK1 (SRSF protein kinase 1): S408; T326
- SUGP2 (SURP and G-patch domain containing 2): T7
- SUN2 (Sad1 and UNC84 domain containing 2): S12
- TP53 (tumor protein p53): S37; S15
- TP53BP1 (tumor protein p53 binding protein 1): T302; S176; S166; S452; S831; S178
- TUT1 (terminal uridylyl transferase 1, U6 snRNA-specific): S750
- UIMC1 (ubiquitin interaction motif containing 1): S205
- USP28 (ubiquitin specific peptidase 28): S714; S67
- VCP (valosin containing protein): S784
- WDHD1 (WD repeat and HMG-box DNA binding protein 1): T826
- WRN (WRN RecQ like helicase): S1141
- XPA (XPA, DNA damage recognition and repair factor): S196; S173
- XRCC2 (X-ray repair cross complementing 2): S247
- XRCC3 (X-ray repair cross complementing 3): S225
- ZDHHC13 (zDHHC palmitoyltransferase 13): S8
- ZSCAN5A (zinc finger and SCAN domain containing 5A): T422
